Organism: Homo sapiens
Source: Harmonizome dataset DISEASES Experimental Gene-Disease Association Evidence Scores
Set type: disease
Association: gene-disease associations by integrating evidence from experimental studies
Measurement: genetic association by data aggregation from genome-wide association and other genetic association studies

Genes (55):
AR, HLA-DQA2, RAET1L, NOTCH4, ULBP3, PAX1, CTLA4, HDAC9, IL2RA, VWA7, ICOS, WHR1, TARDBP, CFB, SPPL2C, TNXB, ATF6B, SETBP1, IL21, ERBB3, IKZF4, HLA-DOB, SUOX, BLTP1, RPS26,
EHMT2, HLA-DQA1, RAB5B, BAG6, SKIC2, CCDC88B, ADAD1, MICA, STX17, CDK2, IL2, BAD, PTPN2, IER3, SLC44A4, LY6G6C, MPIG6B, PRDX5, MUCL3, APOM, RPS6KA4, C6orf15, IL13, PFKFB3, HSPA1L,
PRRC2A, RASAL2, SPTLC1, ZNF407, CAMTA1

Gene set: hair disease
An integumentary system disease that is located_in hair. (Human Disease Ontology, DOID_421)
